Gene list: mRNA_SOX17_20123909
Species: Homo sapiens
Database: Harmonizome dataset ESCAPE Omics Signatures of Genes and Proteins for Stem Cells
Study: PMID:20123909
Set type: PubMedID
Association: gene-PubMedID associations by PubMedID of publication reporting gene signature
Measurement: association by data aggregation

Positive association (114):
- TNRC6C (trinucleotide repeat containing adaptor 6C)
- MAPK9 (mitogen-activated protein kinase 9)
- TFDP2 (transcription factor Dp-2)
- COA7 (cytochrome c oxidase assembly factor 7)
- FEM1B (fem-1 homolog B)
- RELL1 (RELT like 1)
- IRF2BPL (interferon regulatory factor 2 binding protein like)
- CSDE1 (cold shock domain containing E1)
- TPD52 (tumor protein D52)
- ADAM19 (ADAM metallopeptidase domain 19)
- RHBDD1 (rhomboid domain containing 1)
- TAMALIN (trafficking regulator and scaffold protein tamalin)
- AGAP1 (ArfGAP with GTPase domain, ankyrin repeat and PH domain 1)
- PLPP3 (phospholipid phosphatase 3)
- NIPSNAP2 (nipsnap homolog 2)
- SRP54 (signal recognition particle 54)
- ACTB (actin beta)
- RIMOC1 (RAB7A interacting MON1-CCZ1 complex subunit 1)
- CCDC174 (coiled-coil domain containing 174)
- ATP1B1 (ATPase Na+/K+ transporting subunit beta 1)
- PFKP (phosphofructokinase, platelet)
- ZNF655 (zinc finger protein 655)
- DARS1 (aspartyl-tRNA synthetase 1)
- NREP (neuronal regeneration related protein)
- SPATA24 (spermatogenesis associated 24)
- TOM1 (target of myb1 membrane trafficking protein)
- POLI (DNA polymerase iota)
- GNA13 (G protein subunit alpha 13)
- SORL1 (sortilin related receptor 1)
- CSNK1E (casein kinase 1 epsilon)
- RNF14 (ring finger protein 14)
- BTG1 (BTG anti-proliferation factor 1)
- SLC46A3 (solute carrier family 46 member 3)
- EXOC4 (exocyst complex component 4)
- GLUD1 (glutamate dehydrogenase 1)
- PABIR2 (PABIR family member 2)
- DPP7 (dipeptidyl peptidase 7)
- FZD5 (frizzled class receptor 5)
- MYNN (myoneurin)
- FZD7 (frizzled class receptor 7)
- MFSD1 (major facilitator superfamily domain containing 1)
- CYB5R1 (cytochrome b5 reductase 1)
- PFKFB2 (6-phosphofructo-2-kinase/fructose-2,6-biphosphatase 2)
- GSTP1 (glutathione S-transferase pi 1)
- COL4A1 (collagen type IV alpha 1 chain)
- RAI14 (retinoic acid induced 14)
- OTX2 (orthodenticle homeobox 2)
- DHRS7 (dehydrogenase/reductase 7)
- LAMC1 (laminin subunit gamma 1)
- IDH1 (isocitrate dehydrogenase (NADP(+)) 1)
- SDCBP (syndecan binding protein)
- MANBA (mannosidase beta)
- CEMIP2 (cell migration inducing hyaluronidase 2)
- SERPING1 (serpin family G member 1)
- SLC32A1 (solute carrier family 32 member 1)
- ASAH1 (N-acylsphingosine amidohydrolase 1)
- MTF2 (metal response element binding transcription factor 2)
- PNKD (PNKD metallo-beta-lactamase domain containing)
- PPFIBP2 (PPFIB scaffold protein 2)
- FNIP1 (folliculin interacting protein 1)
- AK4 (adenylate kinase 4)
- C2CD5 (C2 calcium dependent domain containing 5)
- GNPDA1 (glucosamine-6-phosphate deaminase 1)
- DDIT3 (DNA damage inducible transcript 3)
- ACSS1 (acyl-CoA synthetase short chain family member 1)
- STX7 (syntaxin 7)
- DNAJC6 (DnaJ heat shock protein family (Hsp40) member C6)
- LRRC34 (leucine rich repeat containing 34)
- MREG (melanoregulin)
- STX3 (syntaxin 3)
- POGLUT1 (protein O-glucosyltransferase 1)
- PIP4K2A (phosphatidylinositol-5-phosphate 4-kinase type 2 alpha)
- TRIM36 (tripartite motif containing 36)
- PPM1B (protein phosphatase, Mg2+/Mn2+ dependent 1B)
- ZC2HC1A (zinc finger C2HC-type containing 1A)
- RAB5A (RAB5A, member RAS oncogene family)
- EIF4A2 (eukaryotic translation initiation factor 4A2)
- GOLM1 (golgi membrane protein 1)
- ROBO1 (roundabout guidance receptor 1)
- SRSF7 (serine and arginine rich splicing factor 7)
- COL4A2 (collagen type IV alpha 2 chain)
- OSTM1 (osteoclastogenesis associated transmembrane protein 1)
- APOBEC1 (apolipoprotein B mRNA editing enzyme catalytic subunit 1)
- SCAMP1 (secretory carrier membrane protein 1)
- MYO6 (myosin VI)
- CALU (calumenin)
- SLC25A20 (solute carrier family 25 member 20)
- ADGRE5 (adhesion G protein-coupled receptor E5)
- ATAD1 (ATPase family AAA domain containing 1)
- IQGAP1 (IQ motif containing GTPase activating protein 1)
- FBP2 (fructose-bisphosphatase 2)
- GATA6 (GATA binding protein 6)
- FAM3C (FAM3 metabolism regulating signaling molecule C)
- LAMP2 (lysosome associated membrane protein 2)
- HSBP1 (heat shock factor binding protein 1)
- CGGBP1 (CGG triplet repeat binding protein 1)
- FNDC10 (fibronectin type III domain containing 10)
- LAMA1 (laminin subunit alpha 1)
- RPL22 (ribosomal protein L22)
- SNX2 (sorting nexin 2)
- NDUFS4 (NADH:ubiquinone oxidoreductase subunit S4)
- PRRC2B (proline rich coiled-coil 2B)
- PLEKHA1 (pleckstrin homology domain containing A1)
- RIOK3 (RIO kinase 3)
- ATP6AP2 (ATPase H+ transporting accessory protein 2)
- GAD1 (glutamate decarboxylase 1)
- SLC12A8 (solute carrier family 12 member 8)
- IGF2R (insulin like growth factor 2 receptor)
- NUPR1 (nuclear protein 1, transcriptional regulator)
- MCAM (melanoma cell adhesion molecule)
- SOX21 (SRY-box transcription factor 21)
- PTPN18 (protein tyrosine phosphatase non-receptor type 18)
- CRK (CRK proto-oncogene, adaptor protein)
- CYP4F12 (cytochrome P450 family 4 subfamily F member 12)

Negative association (302):
AADAC, ABCC12, ABHD18, ACE, ACTA1, ACTC1, ACTG2, ACTN3, ADAM1B, AGO4, AMOT, ANAPC10, ANAPC11, ANK1, ANKRD27, ANXA8, AP1M2, ARHGDIG, ARVCF, ATOH1, ATP2B3, BCAN, BCL11B, BCO1, BOK,
BPIFC, BRSK2, C2orf76, CACNA1B, CACNG3, CALCR, CANX, CAPN11, CARD10, CBR3, CBX3, CCDC157, CCKBR, CD8A, CDC42EP5, CDX1, CENPC, CHRDL1, CIMAP3, CLCA3P, CLDN11, CLDN6, CLDN7, CMC2, CMTM7,
CNN1, COCH, COL4A6, CRIP2, CRYBA1, CRYGS, CSN3, CSRP3, CXCL16, DAPK3, DEPDC1, DIRAS1, DKK2, DLK1, DOK2, DOK6, DPEP2, DPYSL5, DUSP14, EEF1A2, EEF1D, EGR4, EHF, ENAM, ENO3,
EPHA1, EPHB6, EQTN, ERO1A, ESPN, EXOC3L4, EZH2, FBXL15, FCRLA, FGB, FGD2, FGF17, FGF8, FGFBP1, FKBP10, FMO5, FOLR1, FOXE1, FOXK1, FPR1, FZD10, GAL, GAL3ST1, GALR2, GBP1,
GBP2, GBP4, GNAT1, GP1BA, GPR132, GPR174, GPR63, GRIA1, GRIN1, H1-10, H1-5, H2AC4, H2BC11, H2BC12, H3C1, H3C10, H3C4, H3C6, H4C12, H4C3, H4C6, HECTD2, HES3, HRG, HTR3B,
IER3, IFNK, IGFBP2, IGFBP4, IL13RA2, IL15RA, IL33R, KCNE5, KCNJ9, KIAA1755, KIF18A, KIF5B, LAMP3, LGALS3, LORICRIN, LRIF1, LSM2, LTB, LY6H, MAB21L4, MADD, MAPK12, MESD, MFAP2, MGAT4A,
MID1, MIXL1, MLXIP, MMAA, MOCOS, MPO, MRPL20, MRPL34, MTM1, MTMR6, MYC, MYL11, MYOZ3, NAGS, NAT8B, NEUROG3, NFATC2, NHLH2, NOG, NPAS3, NT5E, NUPR2, OAS3, OCIAD2, OGN,
OPRL1, OR10AG1, OR13F1, OR2C1, OR2D3, OR2V1, OR3A1, OR3A2, OR4F6, OR52H1, OR5T2, OR6P1, OR7C2, OTP, PALM2AKAP2, PAQR9, PAX8, PCDHA2, PCDHB3, PCSK9, PDCD6, PDLIM3, PGR, PHLDA2, PHOX2A,
PIM2, PITX2, PKIB, PLA2G1B, PLEKHA2, PLEKHA4, PMP22, POGK, POLA1, POLE2, POU3F1, PPP1R1A, PRCC, PRLR, PROK2, PRR7, PRSS21, PSD4, RAB38, RAPGEF1, RASGEF1B, RASGRP1, RGMB, RIN2, RORC,
RPP25L, RPRML, RPS19, RPS6KC1, RREB1, SCFD2, SEMA7A, SERPINB11, SFN, SFRP2, SH2D2A, SLC18A3, SLC2A9, SLC35A5, SLC51B, SLPI, SMG8, SMO, SNAP91, SNX3, SOX18, SP5, SPATA2, SPATC1L, SREBF1,
SSTR3, STK38, STMN4, SULT2B1, SYCP3, SYNC, TACSTD2, TAF12, TAL1, TARBP2, TBX18, TBX20, TBX22, TBXT, TEX36, TFPI2, TGFB1, TIMM10B, TK1, TMEM53, TMEM54, TMEM74, TMIGD1, TMPRSS2, TMSB10,
TNFSF14, TPI1, TPTE, TRHDE, TRMT1, TRO, TSGA10, TUSC1, TWIST2, UBE2C, UBE2V2, UGT2A2, UPP1, USP18, VLDLR, WDR12, WNT4, WNT5B, WNT6, WNT7A, WNT8A, WNT9B, ZGPAT, ZNF711, ZNF761,
ZNHIT3, ZNRD2
